# ndufaf3

Organism: Homo sapiens
Source: Harmonizome dataset GeneRIF Biological Term Annotations
Set type: biological term
Association: gene-biological term associations from literature-supported statements describing functions of genes
Measurement: association by literature curation

NADH dehydrogenase (ubiquinone) complex I, assembly factor 3. This gene encodes a mitochondrial complex I assembly protein that interacts with complex I subunits. Mutations in this gene cause mitochondrial complex I deficiency, a fatal neonatal disorder of the oxidative phosphorylation system. Alternatively spliced transcript variants encoding different isoforms have been identified. [provided by RefSeq, Jul 2009] (NCBI Entrez Gene Database, 25915)

Genes (2):
- NDUFAF4 (NADH:ubiquinone oxidoreductase complex assembly factor 4)
- NDUFAF3 (NADH:ubiquinone oxidoreductase complex assembly factor 3)
